RGS12 (Homo sapiens): relations recorded in curated interaction databases

RGS12 interacts with ARAF (HPRD) [PMID 17380122]; ARL4C (IntAct/BioGRID) [PMID 28514442, 33961781]; BCR (IntAct) [PMID 15494376]; CACNA1B (HPRD) [PMID 11130074]; CUL4A (IntAct/BioGRID) [PMID 21145461]; CXCR2 (HPRD) [PMID 9651375]; DYNC1I2 (BioGRID) [PMID 28718761]; EEF1A1 (HPRD) [PMID 17124247]; EHMT1 (BioGRID) [PMID 33961781]; EHMT2 (BioGRID) [PMID 33961781]; GNAI1 (IntAct/BioGRID/HPRD) [PMID 11387333, 26186194, 28514442, 33961781]; GNAI2 (BioGRID/HPRD) [PMID 11387333]; GNAI3 (IntAct/BioGRID/HPRD) [PMID 11387333, 26186194, 28514442, 33961781]; GRM2 (HPRD) [PMID 9651375]; GRM5 (HPRD) [PMID 9651375]; HRAS (BioGRID/HPRD) [PMID 17380122, 30639242]; ITGB3 (IntAct) [PMID 12606711]; KIF14 (BioGRID) [PMID 31586073]; KIF20A (BioGRID) [PMID 31586073]; MAP2K2 (HPRD) [PMID 17380122]; MTNR1A (IntAct/BioGRID) [PMID 26514267]; NBEA (BioGRID) [PMID 33961781]; NPY2R (HPRD) [PMID 9651375]; PLCB1 (HPRD) [PMID 9651375]; PLCB3 (HPRD) [PMID 9651375].
RGS12 interacts with PM20D2 (IntAct/BioGRID) [PMID 32296183]; PRC1 (BioGRID) [PMID 31586073]; PRKD2 (BioGRID) [PMID 30652415]; SFN (IntAct/BioGRID) [PMID 36931259]; VIRMA (BioGRID) [PMID 29507755]; WIZ (BioGRID) [PMID 33961781]; YWHAB (IntAct/BioGRID) [PMID 28514442, 33961781, 36931259]; YWHAE (IntAct/BioGRID) [PMID 31980649, 35271311, 36931259]; YWHAG (IntAct/BioGRID/HPRD) [PMID 15324660, 28514442, 33961781, 36931259]; YWHAH (IntAct/BioGRID) [PMID 36931259]; YWHAQ (IntAct/BioGRID) [PMID 36931259]; YWHAZ (IntAct/BioGRID) [PMID 36931259].